GO term: positive regulation of mitochondrial outer membrane permeabilization involved in apoptotic signaling pathway
Species: Homo sapiens
Database: Gene Ontology annotations
Description: Any process that activates or increases the frequency, rate or extent of mitochondrial outer membrane permeabilization involved in apoptotic signaling pathway.
Identifier: GO:1901030
Synonyms: positive regulation of MOMP; up regulation of mitochondrial outer membrane permeabilization; up regulation of MOMP; up-regulation of mitochondrial outer membrane permeabilization; up-regulation of MOMP; upregulation of mitochondrial outer membrane permeabilization
Parent terms: is a positive regulation of organelle organization; is a positive regulation of mitochondrial membrane permeability; is a positive regulation of transport; is a regulation of mitochondrial outer membrane permeabilization involved in apoptotic signaling pathway
Regulates: positively regulates mitochondrial outer membrane permeabilization
Aspect: biological process
Evidence codes: IDA direct assay; IEA electronic annotation; IGI genetic interaction; IMP mutant phenotype; ISS sequence or structural similarity; NAS non-traceable author statement

Genes annotated directly (8):
- GSK3B (glycogen synthase kinase 3 beta): involved in, ISS; IEA
- BAK1 (BCL2 antagonist/killer 1): involved in, NAS PMID:32929280
- HIP1R (huntingtin interacting protein 1 related): involved in, IGI with BCL2L10 PMID:19255499
- ZNF205 (zinc finger protein 205): involved in, IMP PMID:22306510
- SIVA1 (SIVA1 apoptosis inducing factor): involved in, IDA PMID:15034012
- BOK (BCL2 family apoptosis regulator BOK): involved in, ISS; IEA
- LRRK2 (leucine rich repeat kinase 2): involved in, IDA (has input VDAC1; has input SLC25A6) PMID:21370995
- GSK3A (glycogen synthase kinase 3 alpha): involved in, ISS; IEA

Complexes and other annotated entities (1):
- BAK1 oligomer: involved in, NAS PMID:32929280
